Set: GOBP_MAMMARY_GLAND_DUCT_MORPHOGENESIS
Species: Homo sapiens
Database: MSigDB 2026.2.Hs, GO biological process
Description: mammary gland duct morphogenesis
Exact source: GO:0060603

Members (5):
CSF1R, EPHA2, FGFR2, PERP, SCRIB
